MEND syndrome
Xenopus tropicalis, Alliance of Genome Resources disease annotations

A lipid metabolism disorder characterized by a defect in sterol biosynthesis that results in variable features including intellectual disability, short stature, scoliosis, digital abnormalities, cataracts, and dermatologic abnormalities that has material basis in hemizygous mutation in EBP on chromosome Xp11.23.

Identifier: DOID:0111865
Synonyms: EBP-related condition; male EBP disorder with neurological defects; male EBP disorder with neurologic defects; MEND
Parent terms: is a X-linked recessive disease; is a intellectual disability; is a steroid inherited metabolic disorder; is a syndrome; is a lipid metabolism disorder
Evidence codes: IEA electronic annotation

Associated genes (1):
- ebp (EBP, cholestenol delta-isomerase): implicated via orthology, IEA based on EBP (Hsa)
